# positive regulation of circadian rhythm

Organism: Arabidopsis thaliana
Source: Gene Ontology annotations
Aspect: biological process
Evidence codes: IEA electronic annotation; IEP expression pattern; IMP mutant phenotype

Any process that activates or increases the frequency, rate or extent of a circadian rhythm behavior.

Genes annotated directly (12):
- CKB4 (casein kinase II beta subunit 4): acts upstream of or within, IMP PMID:16709199
- PCL1 (Homeodomain-like superfamily protein): involved in, IMP PMID:16164597
- RVE8 (Homeodomain-like superfamily protein): acts upstream of or within, IMP PMID:23638299
- ELF4 (EARLY FLOWERING-like protein (DUF1313)): acts upstream of or within, IMP PMID:12214234 | involved in, IMP PMID:20357892; IEA
- ELF4-L1 (ELF4-like 1): involved in, IMP PMID:20357892; IEA
- ELF4-L2 (ELF4-like 2): involved in, IEA
- ELF4-L4 (ELF4-like 4): involved in, IEA
- TCP11 (TCP family transcription factor): acts upstream of or within, IMP PMID:30078562
- ELF4-L3 (ELF4-like 3): involved in, IEA
- FAR1: acts upstream of or within, IMP PMID:21499259
- FHY3 (far-red elongated hypocotyls 3): acts upstream of or within, IMP PMID:21499259; IEP PMID:32152179
- HY5 (Basic-leucine zipper (bZIP) transcription factor family protein): acts upstream of or within, IMP PMID:21499259

Identifier: GO:0042753
Synonyms: up regulation of circadian rhythm; up-regulation of circadian rhythm; upregulation of circadian rhythm
Parent terms: is a regulation of circadian rhythm; is a positive regulation of biological process
Regulates: positively regulates circadian rhythm
